# Transcription factor ii a (TFIIA)

Organism: Drosophila melanogaster
Source: FlyBase gene groups

General transcription factor ii a complex - germline specific variant (TFIIA-S2) (2):
TfIIA-L TfIIA-S-2

General transcription factor ii a complex - tfiia-s variant (TFIIA-S) (2):
- TfIIA-L (Transcription factor IIA L)
- TfIIA-S (Transcription-factor-IIA-S)

Identifier: FBgg0000355
Parent terms: subgroup of General transcription factors (GTF)
Child terms with annotated genes: General transcription factor ii a complex - germline specific variant (TFIIA-S2) (2); General transcription factor ii a complex - tfiia-s variant (TFIIA-S) (2)
